Organism: Homo sapiens
Source: Rat Genome Database disease ontology annotations
Evidence codes: EXP inferred from experiment; IEP expression pattern

Genes annotated directly (6):
- AFP (alpha fetoprotein): IEP PMID:17525908
- CTNNB1 (catenin beta 1): IEP PMID:16822086
- FGF8 (fibroblast growth factor 8): IEP PMID:11764380
- SALL4 (spalt like transcription factor 4): IEP PMID:23347651
- TNFSF8 (TNF superfamily member 8): EXP from CTD PMID:9111512
- WNT2B (Wnt family member 2B): IEP PMID:16822086

Disease: endodermal sinus tumor
A germ cell cancer that has material basis in cells that line the yolk sac of the embryo.
Identifier: DOID:1911
Synonyms: endodermal sinus tumors; endodermal sinus tumour; hepatoid yolk sac tumour; infantile embryonal carcinoma; yolk sac neoplasm; yolk sac tumor
Parent terms: is a mixed cell type cancer; is a germ cell cancer; is a germ cell and embryonal cancer; is a Mesonephroma
